# PIK3CA

Organism: Homo sapiens
Source: Enrichr library BioPlex 2017
Set type: proteins that physically interact with the named protein or belong to its complex
Resource: http://bioplex.hms.harvard.edu/

Genes (14):
- DEFA5 (defensin alpha 5)
- EFNB2 (ephrin B2)
- FLRT1 (fibronectin leucine rich transmembrane protein 1)
- GRB2 (growth factor receptor bound protein 2)
- HAVCR2 (hepatitis A virus cellular receptor 2)
- IL20RA (interleukin 20 receptor subunit alpha)
- MANSC1 (MANSC domain containing 1)
- NLGN3 (neuroligin 3)
- PCBP1 (poly(rC) binding protein 1)
- PIK3R3 (phosphoinositide-3-kinase regulatory subunit 3)
- RNF19B (ring finger protein 19B)
- SUN2 (Sad1 and UNC84 domain containing 2)
- TMEM52B (transmembrane protein 52B)
- ZDHHC1 (zDHHC palmitoyltransferase 1)
